SGSM2 (small G protein signaling modulator 2)
Homo sapiens, ChEA3 tissue library, brain

Content: genes co-expressed with the factor in samples of this tissue

Co-expressed genes (300):
ADGRB2, BRSK1, SEPTIN5, PDZD4, GDI1, LMTK3, KIFC2, MINK1, KIF1A, MAPK8IP3, MAP3K10, DLG4, TSPOAP1, PPP1R9B, MEGF8, CEP170B, JPH4, ARHGEF4, CLIP2, GRK2, ADGRL1, NEURL4, DGKZ, ACAP3, FKBP8,
SPTBN2, PPFIA3, MAPK8IP1, ABR, PSD, CLSTN1, B3GAT1, SBF1, NYAP1, JPH3, SYT7, NSMF, ELFN2, GRIK5, CLSTN3, SLC22A17, GIT1, TNK2, ZC3H7B, ABCA3, RUNDC3A, LENG8, SHISA7, PALM, MLLT6,
PRRC2A, FBXO41, TNPO2, GNB1, EVI5L, ATN1, DIRAS1, NCS1, DCTN1, SNPH, NPTXR, EEF1A2, CACNB1, KNDC1, DLGAP3, SEPTIN3, TOM1L2, ATXN7L3, GABBR1, CNTNAP1, PI4KA, CTIF, RAPGEFL1, SV2A, TTBK1,
GNAO1, NLGN2, MGAT5B, MPRIP, SNRNP70, RUSC2, GGT7, PIP4K2B, PIP5K1C, IQSEC1, RAP1GAP, HDAC5, ADGRB1, SCAMP5, SCAF1, ITM2C, RUSF1, TAOK2, KCNH3, ADD1, NISCH, UNC13A, PITPNM3, KLC2, PPP1R12C,
GPR162, SREBF2, DDN, DNAJC5, SPTAN1, CACNA1I, ATP1A3, ARHGEF25, FBXL16, STX1A, PPP2R2C, ATP2A2, RIMS3, THRA, PNCK, MADD, NGEF, MTSS2, SHANK1, NRXN2, PDE2A, FAM131B, CALM3, BEGAIN, UNC5A,
KIF5A, RIMS4, RP5-1187M17.10, PITPNM2, DNM1, SYNGAP1, SLC6A1, KCNAB2, MAPT, ASPNAT, SIRPA, TMEM151B, TMEM59L, SLC6A17, MAST1, AC255361.1, TUBGCP6, ICAM5, LRRC4B, DMTN, ANAPC2, AGAP3, ZER1, APBB1, SIN3B,
NUMA1, PKD1P1, TPPP, EPHB6, SYP, PNPLA6, GABARAPL1, PLEKHM2, IQSEC2, PACSIN1, RAP1GAP2, MCF2L, HIP1R, GRIN1, ARF3, RAB6B, PPP2R5B, DNAJB2, CIC, PTPN5, SYNPO, CLIP3, BTBD2, HCN2, PLD3,
SYNGR1, KCNJ9, CALCOCO1, KIF3C, PRKAR1B, SPEG, INTS1, MAPRE3, TESK1, SH3GLB2, FAM168A, CACNG7, TLE5, SRCIN1, VIPR1, NEURL1, EXTL1, SLC8A2, CELF5, PEA15, MGRN1, ZBTB4, SLC25A23, NCDN, MIB2,
STX1B, OGFR, TMEM132A, PNMA8B, ADORA1, RAB3A, PSAP, ADAM11, IQSEC3, RP11-958N24.1, KCNJ4, DKK3, ZBTB47, SLC17A7, RAB11FIP4, CDC42BPB, MGAT3, AGAP2, APLP1, ARNT2, MEF2D, WNK2, IGSF8, BSN, ATP6V0A1,
SYT13, NBL1, HPCAL4, NRBP2, APP, RAB15, ZSWIM8, CAMTA2, EPB41L1, SPTBN4, ST6GALNAC6, PITPNM1, ARHGEF17, PHF24, CASKIN1, LYNX1, PCDH1, ATCAY, CAMK2A, CADM4, CAMKK1, PRKCG, C2orf72, COBL, KCNQ2,
ARHGEF2, ASTN1, SLC6A7, CELSR2, BCL2L2, PKD1, NDRG4, APC2, NDFIP1, ABHD8, BRINP2, NOXA1, KCNF1, ITPK1, KCNIP2, PLCH2, ATP13A2, FAIM2, PTPRN, VWA5B2, CABP1, GOLGA7B, USP20, NRGN, PLXNB1,
CADM3, HDAC10, SYN1, SLC9A3, OGDHL, ZMIZ2, ENO2, RPH3A, B4GALNT4, PPP1R16B, MAPK8IP2, HPCA, TMEM240, KLHDC3, DTX3, GALNT17, ACADVL, SLC12A5, ACO2, PSD2, RASGRF1, LHFPL4, PRRT2, FAM163B, SYN2
